histone H3K14 ubiquitin ligase activity
Bos taurus, Gene Ontology annotations

Catalysis of the transfer of a ubiquitin molecule to histone 3 at the lysine-14 residue.

Identifier: GO:0140851
Synonyms: histone H3-K14 ubiquitin ligase activity; histone ubiquitin ligase activity (H3-K14 specific)
Parent terms: is a histone H3 ubiquitin ligase activity
Aspect: molecular function
Evidence codes: IEA electronic annotation; ISS sequence or structural similarity

Genes annotated directly (3):
- G2E3 (G2/M-phase specific E3 ubiquitin protein ligase): enables, IEA
- PHF7 (PHD finger protein 7): enables, IEA
- UHRF1 (ubiquitin like with PHD and ring finger domains 1): enables, ISS
